Organism: Homo sapiens
Source: Harmonizome dataset GeneRIF Biological Term Annotations
Set type: biological term
Association: gene-biological term associations from literature-supported statements describing functions of genes
Measurement: association by literature curation

Genes (7):
BIRC5, CTNNBIP1, FGFR3, PTCH1, PTCH2, SMO, SUFU

Gene list: nevoid
